GO term: cellular response to heat
Species: Candida albicans SC5314
Database: Gene Ontology annotations
Description: Any process that results in a change in state or activity of a cell (in terms of movement, secretion, enzyme production, gene expression, etc.) as a result of a heat stimulus, a temperature stimulus above the optimal temperature for that organism.
Identifier: GO:0034605
Synonyms: cellular response to heat stress
Parent terms: is a response to heat; is a cellular response to stress
Child terms with annotated genes: mRNA export from nucleus in response to heat stress (1); cellular heat acclimation (2)
Aspect: biological process
Evidence codes: IBA biological aspect of ancestor; IEA electronic annotation; IEP expression pattern; IMP mutant phenotype; ISS sequence or structural similarity

Genes annotated directly (47):
- GZF3 (Gzf3p): acts upstream of or within, IMP PMID:20041210
- IML3: acts upstream of or within, IMP PMID:39126650
- KEX2 (kexin): acts upstream of or within, IMP PMID:9360967
- SRV2 (adenylate cyclase-binding protein): acts upstream of or within, IMP PMID:19943905
- UBI4 (ubiquitin): acts upstream of or within, IMP PMID:12742065
- RAS1 (Ras family GTPase): acts upstream of or within, IMP PMID:10515923
- BCY1 (cAMP-dependent protein kinase regulatory subunit): acts upstream of or within, IMP PMID:19391100
- SNF5 (Snf5p): acts upstream of or within, IMP PMID:22359502
- HGT4 (glucose sensor): acts upstream of or within, IMP PMID:19249212
- ZCF13 (Zcf13p): acts upstream of or within, IMP PMID:22073120
- CSH3 (Csh3p): acts upstream of or within, IMP PMID:14756779
- MKC1 (mitogen-activated serine/threonine-protein kinase): acts upstream of or within, IMP PMID:9493378
- OCH1 (Och1p): acts upstream of or within, IMP PMID:16263704
- TPS1 (alpha,alpha-trehalose-phosphate synthase (UDP-forming) TPS1): acts upstream of or within, IMP PMID:9683476 | involved in, IBA
- CTA8 (stress-responsive transcription factor): acts upstream of or within, IMP PMID:19818013
- CBK1 (serine/threonine protein kinase): acts upstream of or within, IMP PMID:11889116
- CWT1 (Cwt1p): acts upstream of or within, IMP PMID:22073120
- HSP78 (chaperone ATPase): involved in, IBA
- HSP60 (chaperone ATPase): acts upstream of or within, IMP PMID:21209325
- BMH1 (14-3-3 family protein): acts upstream of or within, IMP PMID:15549319
- MET6 (5-methyltetrahydropteroyltriglutamate-homocysteine S-methyltransferase): acts upstream of or within, IEP PMID:10872511
- MNN9 (mannosyltransferase complex subunit): acts upstream of or within, IMP PMID:10601199
- MYO2 (myosin 2): acts upstream of or within, IMP PMID:12583918
- YDJ1 (type I HSP40 co-chaperone): acts upstream of or within, IEA | involved in, IBA
- SMT3 (SUMO family protein): acts upstream of or within, IMP PMID:21209325
- PHO81 (Pho81p): acts upstream of or within, IMP PMID:20965180
- CAALFM_CR08420WA (uncharacterized protein): involved in, IBA
- HGT1 (Hgt1p): acts upstream of or within, IMP PMID:21844307
- MDS3 (Mds3p): acts upstream of or within, IMP PMID:20457806
- HSP104 (chaperone ATPase): acts upstream of or within, IMP PMID:21209325
- FMP28: acts upstream of or within, IMP PMID:40586563
- HSP90 (Hsp90 family chaperone): acts upstream of or within, IEP PMID:7591093; IMP PMID:22365851; ISS PMID:7591093 | involved in, IBA
- GPR1 (Gpr1p): acts upstream of or within, IMP PMID:22952228
- HSP70 (Hsp70 family chaperone): acts upstream of or within, IEP PMID:7558317; IEP PMID:7744244; IMP PMID:26749104; ISS PMID:7558317
- HMS1 (Hms1p): acts upstream of or within, IMP PMID:22365851
- RFX2 (Rfx2p): acts upstream of or within, IMP PMID:19252121
- HAP5 (Hap5p): acts upstream of or within, IMP PMID:22365851
- SSK1 (mitogen-activated protein kinase kinase kinase): acts upstream of or within, IMP PMID:14555484
- SNF6: acts upstream of or within, IMP PMID:29152582
- MSB2 (Msb2p): acts upstream of or within, IMP PMID:26749104
- ESS1 (peptidylprolyl isomerase): acts upstream of or within, IMP PMID:11805043
- TPS2 (trehalose-phosphatase): acts upstream of or within, IMP PMID:19231283
- PCL1 (Pcl1p): acts upstream of or within, IMP PMID:22365851
- CYR1 (adenylate cyclase): acts upstream of or within, IEA
- HOG1 (mitogen-activated protein kinase): acts upstream of or within, IMP PMID:17804815; IMP PMID:16467475
- CPH2 (Cph2p): acts upstream of or within, IMP PMID:22365851
- STP2 (Stp2p): acts upstream of or within, IMP PMID:22365851

Further genes annotated to more specific terms (2):
- HSP21 (Hsp21p)
- NUP60 (FG-nucleoporin)
